Infantile-Onset Limb and Orofacial Dyskinesia
Homo sapiens, Rat Genome Database disease ontology annotations

An autosomal recessive neurologic disorder characterized by delayed motor development and onset of a hyperkinetic movement disorder in the first year of life. The disorder results in impaired walking and orofacial dyskinesia with difficulty talking. (OMIM)

Identifier: DOID:9004996
Synonyms: INFANTILE-ONSET GENERALIZED DYSKINESIA WITH OROFACIAL INVOLVEMENT; IOLOD
Parent terms: is a Hyperkinesis; is a Dyskinesias
Evidence codes: IAGP association of genotype and phenotype

Genes annotated directly (1):
- PDE10A (phosphodiesterase 10A): IAGP from ClinVar; IAGP from OMIM; IAGP from ClinVar PMID:25741868; 2 more
